Organism: Homo sapiens
Source: ChEA3 tissue library, circulatory
Content: genes co-expressed with the factor in samples of this tissue

Co-expressed genes (300):
RP11-754I20.1, RP11-427E4.1, AC005758.1, RP1-152L7.8, RP5-1003J2.4, RP11-369K17.2, CT45A10, AC079753.5, MMP20, RP11-570J4.1, PES1P1, RP11-339F13.2, RP1-85D24.3, RP11-20D14.4, RP11-342M1.7, TAS2R2, SCGB1A1, RP11-561N12.1, DUX4L28, RP11-132A1.6, AC024937.2, AF001550.9, ALPG, KRT8P17, UBE2V2P3,
RP3-406C18.2, RP11-133N21.12, PROK1, TMEM14DP, RP11-50D9.4, RP11-427P5.3, RP11-9M16.3, FOXD3, RP11-96L14.8, RPL35AP26, RBM22P3, HMGB1P28, RP1-63P18.2, SLC17A1, RP11-659G9.1, RPL35AP30, MARK2P17, RHOT1P2, CTA-246H3.11, RBP3, AC006116.14, ACTL7B, ZSCAN5B, UGT1A4, H2AZP6,
RP11-599B13.9, RP11-974F13.1, CTD-2611O12.6, CTC-563A5.4, GNG13, CES5A, RP11-713C19.1, FAM25EP, EPHA6, P2RX2, SACK1B, RP13-644M16.1, CA10, SNX18P13, RP11-848P1.7, RSL24D1P8, TMEM89, RP11-599B13.8, RP13-492C18.2, RP11-811I15.1, S100A5, RP11-496I2.5, RP11-746P2.3, RP11-121C6.4, RPL39P36,
RP11-173M1.5, CBLL2, RP1-125I3.4, CRYGN, RP4-791K14.2, PDE4DIPP1, AC013467.1, ANKRD18CP, SPMAP2, RP11-88I21.1, ZNF860, CLDN9, RP11-203I16.7, MTRF1LP1, YBX1, AQP8, NMD3P1, AC013444.1, CH507-210P18.3, AC018892.9, KRT223P, PLS1, NETO1, RP11-57A19.4, CEACAMP9,
USP43, LHX1, RP11-10K17.3, CYP4F33P, ECT2, RPL39P34, OOSP1P2, CLDN1, PSMB11, TRIP13, RP13-39P12.2, SLC16A6P1, ANKRD34B, RP11-136F16.2, B4GALNT1, LHX3, IFNLR1, NCAPG2, QRSL1P1, RP11-494O16.3, MLLT10P1, RP11-452J6.2, POLE, UCN2, SNRPFP4,
DSC3, CDCA8, RP13-565O16.2, ASS1P12, KIF2C, EBLN1, TUBB7P, PAX2, FANCA, DDX12P, TGFA, TTF2, CAPSL, HSPA8P15, H1-6, PGAM1P7, RP11-157D18.2, WWC1, ODF2, ADGRB1, CTAGE9, AC005077.8, LA16C-360H6.2, ENO1, HNF1B,
NSUN2, RNF225, RP11-22B23.1, TBC1D3P1, RP11-145A3.4, CCT5, MACROD2, PCNA, HAVCR1, CDC42BPG, RP11-681L4.1, RP11-364B14.3, FCER2, AC010132.11, GRIN1, RPL23AP10, RPL32P9, DDX27, AC007899.3, E2F2, UBE2FP1, MCIDAS, KRT18P38, RPL23AP70, MANEAL,
AC138645.1, RP11-227D13.2, RP11-122L4.2, TP73, ZNF98, RP11-487E1.2, RP11-368P15.2, CTAGE4, IGSF3, TP53TG5, SHISA8, CTB-96E2.2, MYBL2, RP11-290L7.3, SFMBT1, RP11-182N22.7, CTD-2331H12.5, ZNF602P, WDR62, CTD-2503O16.1, BRD9, RP11-382D8.3, FOXD4L1, RP11-231P20.5, KIF4A,
CENPH, EXOSC10, HMGB2P1, RP11-501C14.7, SEPTIN14P12, GNL2, CLPTM1L, DISP3, XK, GRIN3A, FAM25A, ACTG1P3, ORC1, VWDE, PRIM1, RAB19, BRIX1, CEP85, DDR1, AC004980.8, KLHL14, ALG1L12P, AKR7A3, CTBP2P7, HENMT1,
RAD51AP1, RACGAP1, RP11-18B3.3, RP11-356M20.1, NPFF, NAE1, KRT18P58, RBM11, GPRC5D, CNTF, GRIN2C, ESPL1, RIPK4, SSMEM1, RBBP8, COCH, RP11-253M7.3, NELFCD, USP1, SLC48A1, FECH, DSN1, CTC-512J12.7, ACAA2, DKC1,
RP11-248E9.7, FAM81A, CELSR2, RP11-673C5.1, MAP7, DLX1, TPX2, RUMY2, CELA2B, MT2A, ZBED10P, GLYATL3, SLC6A10P, NUP107, AC012358.4, POU5F1, AC005017.2, PHF21B, ORC6, FBXL16, OR51D1, LARGE2, ATP5MC1P4, TUBA1C, CEP15,
TUBB8P7, TEX14BP, AC087350.1, E2F1, TROAP, DROSHA, FBXO5, RASGEF1C, LRRN4, DNAI1, NUP210, RP11-1006G14.5, RECQL4, S100A6, IRX5, HJURP, LRGUK, ZWINT, AC090945.1, RFWD3, NUP85, RP4-657E11.10, KIAA0319, RP11-28B23.1, KRT8

Transcription factor: NR5A1 (nuclear receptor subfamily 5 group A member 1)
